# positive regulation of lipid catabolic process (GO:0050996)

Organism: Rattus norvegicus
Source: miEAA, GO Annotations indirect mature

microRNAs (4):
- rno-miR-150-5p
- rno-miR-203a-3p
- rno-miR-290
- rno-miR-342-3p
